# anterior segment dysgenesis 2

Organism: Rattus norvegicus
Source: Rat Genome Database disease ontology annotations
Evidence codes: ISO sequence orthology; ISS sequence or structural similarity

An anterior segment dysgenesis that has material basis in homozygous, compound heterozygous, or heterozygous mutation in the FOXE3 gene on chromosome 1p33.

Genes annotated directly (2):
- Foxe3 (forkhead box E3): ISO from OMIM; ISO from CTD; ISS from MouseDO
- Ptch1 (patched 1): ISO from ClinVar PMID:25637381

Identifier: DOID:0080607
Synonyms: ASGD2; congenital absence of lens; congenital aphakia; congenital primary aphakia; CPA; CPAK
Parent terms: is a autosomal recessive disease; is a anterior segment dysgenesis; is a Aphakia
